Organism: Rattus norvegicus
Source: Rat Genome Database disease ontology annotations
Evidence codes: ISO sequence orthology

Genes annotated directly (1):
- Pgap3 (post-GPI attachment to proteins phospholipase 3): ISO from OMIM; ISO from ClinVar PMID:16199547

Disease: hyperphosphatasia with impaired intellectual development syndrome 4
A hyperphosphatasia with impaired intellectual development syndrome that has material basis in homozygous or compound heterozygous mutation in the PGAP3 gene on chromosome 17q12.
Identifier: DOID:0070436
Synonyms: glycosylphosphatidylinositol biosynthesis defect 10; glycosylphosphatidylinositol biosynthesis defect 62; GPIBD10; GPIBD62; HPMRS4; HYPERPHOSPHATASIA WITH INTELLECTUAL DISABILITY SYNDROME 4
Parent terms: is a hyperphosphatasia with impaired intellectual development syndrome; is a Glycosylphosphatidylinositol Deficiency
